Set: 16546165-table2
Species: Homo sapiens
Database: Harmonizome dataset GeneSigDB Published Gene Signatures
Study: PMID:16546165
Link: http://genesigdb.org/genesigdb/signaturedetail.jsp?signatureId=16546165-table2
Set type: PubMedID
Association: gene-PubMedID associations by PubMedID of publication reporting gene signature
Measurement: association by data aggregation

Genes (65):
ITM2B, HLA-A, PTMA, FKBP1A, UGT1A6, HPCA, YBX1, GNAS, FTH1, RNF130, ALDOA, PTOV1, SPCS2, EMB, CYC1, APOE, SREBF1, PABPC1, GRINA, PCDH10, ATP1A2, BCAN, EIF3H, PGAM1, FASN,
MBP, MDH1, CKB, ARHGDIA, SLC25A3, PSAP, YWHAQ, SERBP1, ARPC1B, CPE, TUBB, CALM2, CSDC2, NRXN2, PPP1R1B, CALM1, PHGDH, EEF1A1, LRRC4B, MFGE8, NES, MLF2, ATP6V0E2, FSCN1, ITM2C,
HSPA8, GNB2, PKM, PLP1, NSG2, P4HB, DDR1, ATP5F1B, ARPC5, MMP14, PEBP1, RALY, NDRG4, MPO, WNT7B
